Organism: Rattus norvegicus
Source: Rat Genome Database disease ontology annotations
Evidence codes: ISS sequence or structural similarity

Genes annotated directly (2):
- Zeb2 (zinc finger E-box binding homeobox 2): ISS from MouseDO
- Cntn2 (contactin 2): ISS from MouseDO

Disease: T-cell adult acute lymphocytic leukemia
An adult acute lymphocytic leukemia occurring in adults and that has material basis in T cells.
Identifier: DOID:5602
Synonyms: acute adult T-cell leukemia-lymphoma; adult precursor T lymphoblastic leukemia
Parent terms: is a T-cell acute lymphoblastic leukemia; is a adult acute lymphocytic leukemia
